Organism: Arabidopsis thaliana
Source: Gene Ontology annotations
Aspect: molecular function
Evidence codes: IBA biological aspect of ancestor; IDA direct assay; IEA electronic annotation; IMP mutant phenotype

Genes annotated directly (3):
- ISA1: enables, IMP PMID:15743447; IDA PMID:18815382; IEA; IBA
- DBE1 (debranching enzyme 1): enables, IMP PMID:15743447; IDA PMID:18815382; IEA; IBA
- ISA3: enables, IDA PMID:18815382; IEA; IBA

GO term: isoamylase activity
Catalysis of the hydrolysis of alpha-(1,6)-D-glucosidic branch linkages in glycogen, amylopectin and their beta-limits dextrins.
Identifier: GO:0019156
Parent terms: is a hydrolase activity, hydrolyzing O-glycosyl compounds
